Pathological gambling
Homo sapiens, Enrichr library Jensen DISEASES

Set type: genes associated with a disease
Resource: http://diseases.jensenlab.org/

Genes (16):
ALDH18A1, CCAR1, CDH4, DNAJB6, DRD1, DRD3, DRD4, EHD2, FZD10, GART, PPP4C, RTN4, SLC6A3, SRGN, WASF1, WASF2
